# ANALGESIC AGENT

Organism: Homo sapiens
Source: DGIdb

Targets (10):
- BDNF (brain derived neurotrophic factor): PharmGKB
- HTR2A (5-hydroxytryptamine receptor 2A): PharmGKB
- DRD2 (dopamine receptor D2): PharmGKB
- DBH (dopamine beta-hydroxylase): PharmGKB
- COMT (catechol-O-methyltransferase): PharmGKB
- OPRM1 (opioid receptor mu 1): PharmGKB
- AFP (alpha fetoprotein): NCI
- KCNJ6 (potassium inwardly rectifying channel subfamily J member 6): PharmGKB
- NOS1 (nitric oxide synthase 1): NCI
- ACP5 (acid phosphatase 5, tartrate resistant): NCI
